Compound: N-Tosylglycine
Species: Homo sapiens
Database: Probes & Drugs

Targets (4):
- AKR1B1 (aldo-keto reductase family 1 member B): biochemical pActivity 4.5
- CA12 (carbonic anhydrase 12): biochemical pActivity 5.07
- CA2 (carbonic anhydrase 2): biochemical pActivity 5.44
- CA9 (carbonic anhydrase 9): biochemical pActivity 6.66
